JHH7_LIVER
Homo sapiens, Harmonizome dataset CCLE Cell Line Proteomics

Hepatocellular Carcinoma cell line (Cancer Cell Line Encyclopedia)

Link: https://depmap.org/portal/cell_line/JHH7_LIVER
Set type: cell line
Association: gene-cell line associations by differential expression of genes across cell lines
Measurement: protein expression by mass spectrometry

Genes (307):
PTPRZ1 PLBD1 BDH1 HDAC4 KLHL13 CPEB3 SLC5A3 HLA-DRB3 ASF1B FAIM RELB RPAP2 PJA2 PGPEP1 FLAD1 GTF2H1 PARD6G ZNF276 MRPL14 CRYBG3 ALDH7A1 WIZ RBM33 SEC11C PFDN1
POLB HSBP1 NDUFC2 NDUFS8 TGFBR1 SMURF1 ACYP1 PNMA5 CAPNS1 TP53INP2 SWAP70 R3HCC1 TTC33 ROMO1 ABR TAX1BP3 CAMKMT SPP1 ABI1 EIF2S1 PSAT1 CTCF MERTK TEPSIN NOLC1
ACTN1 IK TAF12 CXCR4 MCRIP2 PHF3 CSGALNACT2 SRSF1 PI3 DENND4A ACSF3 ARID4A OAF VPS13B UGCG CCDC71L SUGP1 SCHIP1 ABRACL DYSF PHGDH ANGEL2 RRP1 ZER1 MAD2L1
MICOS13 LIMK2 PPCDC ATG3 MCM5 NT5C ZHX1 TMEM9 GOT2 EXOG RPS16 MANBAL CA5B CTU1 MVD PGM5 GPBP1 TNS2 SUPT16H NPC1L1 SF3A2 METAP1D RBMX DCDC1 HEXB
IGBP1 TAP1 NLRP2 FBXL6 ANO1 TENT2 EXTL2 KEAP1 TOM1L1 SEPTIN9 AP1S3 NHERF2 KCTD3 PDXDC1 ELP5 RAP2A CGREF1 DHRS11 PCGF6 KDELR1 XPO7 GYG1 CCS GLIPR2 PVR
DSG2 MSRA MRM2 NUDT1 ZNF385A INCENP FBRS SLC25A29 CNOT6L MAX PRORP KRT85 MED16 ZFAND2B POF1B WEE1 TRPM7 PCMTD1 CHAMP1 HMGXB3 ICMT ACOT9 MAPK14 DDX47 HIP1R
JUNB CALML3 DHX30 JADE1 SDCCAG8 ACACB CFAP36 WAS RPL21 AP1AR COPB2 MYH10 TMBIM1 UFD1 PPIB FRMD8 ERAP1 DDI2 PICALM LAMA2 ZRSR2 GDI1 DLD EXO1 SEC24C
ANKRD13A PDCD6IP SNRPD2 PPIL2 TEX2 FSAF1 ZYG11B GGA3 EVI2B ETV6 FCHSD2 TIMM10B TWSG1 PUM3 SCFD1 ETF1 XAB2 UTP3 CARD16 RFTN1 IFT81 DCLK3 SNX25 COMMD5 YEATS4
BAD ELOVL5 SEL1L TFAP2A BCCIP UBIAD1 PTK7 NOL10 IKBKB LYPLA2 CD70 FARS2 FLVCR1 PDCD7 C11orf68 RNF40 PEX2 PPP1R14C APOL1 TMX1 PBDC1 PLEKHG3 KRAS MXRA7 SUB1
CCDC174 FABP3 DLG5 UBR7 SACK1G DYNC1LI2 RPL30 MINDY2 STRBP APOBEC3D SNAPIN HYAL1 BRAT1 SPTAN1 EPB41L1 NEFH NECAP2 RBM4B GSTP1 SURF6 LNPEP RFC3 SELENOO CKS1B UHRF1
VPS13C RFX2 XYLT2 U2AF1 TRIM33 LRRFIP2 CD9 SYNE3 HSPA2 BABAM1 NAPG PDLIM5 ZZZ3 RAD51AP1 CTAGE15 BCAP31 FLYWCH2 KLHL11 DNASE2 ALKBH3 TNRC6B NBEAL2 NOPCHAP1 ARVCF KIF7
FKBP4 NUDCD3 BET1 CINP COBL UBAP1 GM2A ADAT2 LIN54 RMND5A ZNF668 MAD1L1 MARK1 NFKB2 JADE2 GPX8 RBM45 EIF2S2 PRKCQ FHIT CISD1 GCC2 MIEF1 FIZ1 TPRG1L
CEP192 MTHFD1L SFSWAP LIN9 PFDN6 NHP2 ATP6AP1
